Disease: Thymoma, type B3
Species: Homo sapiens
Database: DisGeNET, all sources
UMLS: C0279705
Class: Neoplastic Process

Score below 0.1, mostly text-mined (10):
- CD70 (CD70 molecule)
- EGFR (epidermal growth factor receptor)
- EZH2 (enhancer of zeste 2 polycomb repressive complex 2 subunit)
- GMFB (glia maturation factor beta)
- LY75 (lymphocyte antigen 75)
- TYMS (thymidylate synthetase)
- VEGFA (vascular endothelial growth factor A)
- GGH (gamma-glutamyl hydrolase)
- CD274 (CD274 molecule)
- LY75-CD302 (LY75-CD302 readthrough)
